# ionising

Organism: Homo sapiens
Source: Harmonizome dataset GeneRIF Biological Term Annotations
Set type: biological term
Association: gene-biological term associations from literature-supported statements describing functions of genes
Measurement: association by literature curation

Genes (9):
- TNFRSF6B (TNF receptor superfamily member 6b)
- TNFRSF10A (TNF receptor superfamily member 10a)
- RAD52 (RAD52 DNA repair protein)
- HMGA1 (high mobility group AT-hook 1)
- CDC25A (cell division cycle 25A)
- CETN2 (centrin 2)
- ATM (ATM serine/threonine kinase)
- TNFRSF10B (TNF receptor superfamily member 10b)
- TP53 (tumor protein p53)
